Compound: PD090505
Species: Homo sapiens
Database: Probes & Drugs

Targets (5):
- PDE4B (phosphodiesterase 4B): biochemical pActivity 6.3
- PDE4D (phosphodiesterase 4D): biochemical pActivity 8.92
- SLC6A2 (solute carrier family 6 member 2): biochemical pActivity 5.13
- SLC6A3 (solute carrier family 6 member 3): biochemical pActivity 5.27
- SLC6A4 (solute carrier family 6 member 4): biochemical pActivity 6.71
